# Congenital lobar overinflation

Organism: Homo sapiens
Source: Human Phenotype Ontology gene annotations

A congenital malformation characterized by an overdistended segment of lung, affecting an party of a lobe or the entire one. It results in progressive overinflation of one or more lobes.

Genes with this phenotype in their diseases (1):
- MEIS2 (Meis homeobox 2): cardiac malformation, cleft lip/palate, microcephaly, and digital anomalies (OMIM:600987, 1/1)

Identifier: HP:0033255
Synonyms: Congenital lobar emphysema
Parent terms: is a Abnormal lung lobation
